Relations of Homo sapiens FKBP14 in MSigDB transcription factor motif sets, through Pathway Commons

FKBP14 has its expression controlled by CBFA2T2; CBFA2T3; FOXF2; GTF3A; SP1; TFAP2A; TFAP2C; VDR; XBP1 [PMID 16539657].